Transcription factor: MYF5 (myogenic factor 5)
Species: Homo sapiens
Database: ChEA3 tissue library, heart
Content: genes co-expressed with the factor in samples of this tissue

Co-expressed genes (300):
RBM22P1, HSPA8P6, RP11-1042B17.2, SLAMF6P1, PA2G4P3, FGF6, SALL4P7, AC096664.2, AC017028.1, FLT1P1, ARX, RP11-259P15.4, LBX1, RPS27P1, LRRC30, KRT18P62, CIMIP2B, RP11-46I8.4, DUSP29, CACNG1, ITIH6, CLCN1, MYF6, PPDPFL, MYL11,
PPP1R27, MRPS21P7, AMPD1, CACNA1S, TMOD4, IGFN1, TNNI2, MYH1, MYL1, MYH2, MYBPC2, TNNC2, ATP2A1, MYBPC1, ART1, NEB, SMTNL1, SIX1, PRKAG3, SH2D1B, AGBL1, RYR1, MYLK2, ARPP21, TP63,
PFKFB1, STAC3, ATP2B2, BOLL, FRG2B, UCP3, SCN4A, SLC8A3, CHRND, PADI2, PRKCQ, RP11-390M11.1, SLC36A2, CALML6, MYOZ1, NOS1, GS1-410F4.5, LRRC3B, KLHL40, TMEM52, NEURL1, CA3, UNC13C, MYH8, SHROOM2P1,
RP11-1042B17.4, MYH3, TNNT3, AC013439.4, TBX15, VIM2P, RP5-966M1.6, KERA, RPL39P28, MSTN, CHRNA10, FHL3, HNRNPA1P66, ANKRD23, ADCY2, BCL9P1, KCNA7, USP6, LCN8, RPL17P40, ZIC4, FBP2, MYOZ3, STH, ASB5,
TMEM233, RP11-528A10.2, KRT17P4, PHKA1P1, ATP1B4, HNRNPA1P70, YIPF7, DDIT4L, RP11-1042B17.1, OR6W1P, RP5-1087E8.2, RP11-345K20.2, RFPL4AP3, PAX7, RP11-50B3.1, RP11-507J18.1, SNRPGP4, ADARB2, AP002530.2, SLN, RP11-18B3.3, AC079780.3, ALX4, AF121897.4, AMZ2P2,
FLYWCH1P1, CTC-224D3.1, BIN1, FAM181A, DDX11L8, PLCD4, VGLL2, TNNT1, RP11-369K17.2, KIAA0408, HTR3E, MYOT, CCNB1IP1P1, RP3-334F4.2, MYH15, AGMAT, RP1-28C20.1, RP11-730A19.5, HMGB1P46, DPPA3P2, AC000081.2, AC109829.2, MYOD1, RP11-467I20.4, SUMO2P14,
DENND2C, SERBP1P6, JPH1, MFSD1P1, ACTN3, MTCO1P39, RP11-511B23.4, ITGB6, BEST3, AWAT1, GBX1, CDHR4, RP11-1212A22.8, SDAD1P4, APOL5, RP11-228G3.1, CASTOR3P, RP11-356I18.1, GARIN6, RP11-33E24.3, TRIM72, PYGM, AC109344.1, CASQ1, OR5BJ1P,
BP-2168N6.1, RP11-486O13.3, ACTR3BP2, CCNL2P1, ANKRD39, RP11-107K17.2, RPL18AP3, RP11-326L17.1, THAP12P2, CDH20, KRT42P, ELOCP33, GPRC6A, MYOG, RCC2P7, RP11-1113L8.2, RP11-852E15.1, RP11-41L14.1, NRBF2P2, AC073072.6, RP11-5P18.1, RP11-397E7.2, CACNB1, RYR3, KNOP1P4,
RP11-460N20.3, OR4F16, OR4F29, MTCO1P4, TRIM53BP, RP11-291L19.1, IQCF5, RP11-328L11.1, RP11-265D20.1, TRAPPC2P4, ZNF736P10Y, HMGB1P18, LGALS16, DGAT2L6, OR8R1P, TMCO2, LCE1E, RP1-212G6.4, OR6V1, VDAC2P3, RP4-614C10.4, GPATCH11P1, SLC4A1APP2, AC109815.2, HIRAP1,
RP11-123C5.5, FAM166AP4, RNASE9, RP11-655M14.4, OR51C4P, AC004062.2, CXCR6, MT1P3, OR1L1, TSPYL6, RP4-581O6.1, SEC63P2, BPIFB5P, RP11-600G3.1, AQP4, SIX6, RP1-273P12.1, RBPMSLP, VN1R21P, CCR9, NDUFB4P2, HNRNPA1P17, PRAMEF20, RP11-428I12.1, HPRT1P1,
RP5-1173P7.1, OR10W1, AC117947.1, CNKSR1, DDX3P3, RP11-310A13.2, DDX3P2, KRTAP9-6, CLNS1AP1, STATH, KLHL33, RP11-368J22.2, PAX3, MTND4P11, OR1Q1, GK2, POU2AF2, RPS16P8, AC090453.1, CTD-2547E10.5, RP11-528A10.1, RP11-221H10.2, GS1-388B5.3, RP3-477M7.5, KRT31,
HTR5A, SEPTIN2P1, KRT18P42, BANF2, AC004069.1, RPS3P1, KARS1P3, AC010240.3, KLF4P1, SNAP23P1, SUB1P3, RP11-346J10.3, SLC47A1P1, RP11-164H5.1, HTR3C, RP11-927P21.11, MRPS36P5, RTP2, RP11-641A6.5, FMO9P, RPL35P9, MIX23P1, CTD-2299E8.1, CH507-236L23.5, RP1-303A1.1
